# GOBP_CELLULAR_RESPONSE_TO_HEAT

Organism: Mus musculus
Source: MSigDB 2026.2.Mm, GO biological process

cellular response to heat

Members (60):
Arpp21, Stac, Clpb, Atxn3, Pdcl3, Hsf3, Stub1, Tpr, Vcp, Prkaca, Akt1, Hspa1a, Mapt, Hikeshi, Slu7, Hspd1, Trpv4, Hsbp1, Daxx, Dnajb1, Dnaja4, Zfp976, Hsp90aa1, Xylt1, Trpv1,
Slc52a3, Bag3, Fgf1, Hspa1b, Hsbp1l1, Hmox1, Eef1d, Nf1, Dnaja2, Pmp22, St8sia1, Hsf1, Ywhae, Dhx9, Eif2s1, Hsp90ab1, Trpa1, Cetn1, Rasa3, Chordc1, Nup160, Irak1, Rbbp7, Tcim, Tfec,
Ier5, Hspa8, Dhx36, Il1a, Sumo1, Scara5, Htra2, Pdcd6, Myof, Ano1

Exact source: GO:0034605
